monocyte differentiation
Homo sapiens, Harmonizome dataset GO Biological Process Annotations 2023

The process in which a relatively unspecialized myeloid precursor cell acquires the specialized features of a monocyte. (Gene Ontology, GO_0030224)

Link: http://amigo.geneontology.org/amigo/term/GO_0030224
Set type: biological process
Association: gene-biological process associations from curated gene annotations
Measurement: association by literature curation

Genes (11):
BMP4, CSF1R, IFI16, IL31RA, MT1G, MYH9, PDE1B, PIR, PPARG, THOC5, VEGFA
